Relations of Homo sapiens MORF4L2 in MSigDB transcription factor motif sets, through Pathway Commons

MORF4L2 has its expression controlled by AHR; DBP; E4F1; EGR1; EGR2; EGR3; EN1; GABPA; GABPB2; HSF1; HSF2; JUN; KLF12; LEF1; MAX; MYB; MYC; MYOD1; NRF1; PAX4; RFX1; RREB1; SMAD3; SP1; SP3.
MORF4L2 has its expression controlled by SREBF1; STAT1; TFCP2; TLX2; XBP1; YY1.